Organism: Homo sapiens
Source: ChEA3 tissue library, prostate
Content: genes co-expressed with the factor in samples of this tissue

Co-expressed genes (300):
HDAC5, TRGJP, PLD3, NUCB1, ALAD, SYNGR1, CBX7, CFC1B, ORMDL3, CBLN4, LRRC77P, USP20, EBF4, CTC-535M15.1, SH2D1A, OFD1P2Y, TSPAN9, PGAP3, ITM2C, CTDSP2, SLC22A17, VN1R40P, CST3, RXRB, MAGED2,
SGSM3, FCGRT, EPHB6, ZBTB22, RUSF1, DGCR2, PTGDS, ZER1, GGT7, SUMO2P19, TOM1, PHF1, PPP6R2, CADM4, C6orf89, SUN2, CALCOCO1, HLA-C, MIA-RAB4B, MEGF8, NLGN3, CDC42EP4, DTX3, SOX1, PBX2,
ITM2B, OFD1P1Y, NECTIN2, TSC22D3, NOP53, ADGRA2, GPR107, NDRG2, CPXM1, TEF, ARSA, SPRYD3, TLE2, GSN, USF2, NBL1, PEX6, CPAMD8, NR1H2, PLXNB2, NATD1, CDC42EP5, PIP5K1C, OTUD5, KCNH2,
CFD, PAGE4, TRGJ1, TRGJ2, DMPK, OBSL1, ACTG2, ARSH, TEAD3, HLA-A, SOD3, NAPA, GAA, CUL7, MOB2, CYP27A1, EMILIN1, PGM5, PIM3, COL18A1, DHX58, LAMB2, NPDC1, ROR2, TPSAB1,
SMO, WBP1L, ZBTB4, CNN1, CFC1, SH2B1, RASL12, THRA, FXYD1, PCP4, TAGLN, TNFSF12, ZC3H7B, SIX5, LAMP1, AZGP1, HSPB8, APBB1, BCAM, SRSF1P1, GHDC, KLK2, YPEL3, PARM1, TSC22D4,
CIRBP, TPM2, TMEM35A, LZTS2, JPH2, MBTPS1, PLP1, LTBP4, RASD2, SPARCL1, FBLN2, TIMP2, ARGLU1, ADCY5, KDM5C, RNF185, SPOCK3, BCL2L2, LIMS2, SGSM2, POFUT2, CMTR1, ACVR1B, CHKB, TAFA5,
PCED1A, EYA2, ZNF76, FBLN1, CRELD1, FZD1, EGLN2, C1R, CACNA1H, APCDD1, ZNF853, TMEM121B, DENND1C, AOC3, NISCH, ACTA2, RAB4B, TOB2, FBXW4, TRIM8, SHC2, TBC1D17, PPIL2, MTCH1, PI4KA,
LEMD2, ERBB2, POLDIP3, GAS1, SCRN2, STX5, RPL10, ENG, FCGBP, KLHL22, ANGPTL2, CTD-2138O14.1, SERPINF1, KLC4, RPL18, ARFGAP2, TCF21, PNMA8B, BEX4, ARRDC2, TOM1L2, PRDM8, HLA-E, STARD3, CHRM1,
SLC24A3, SIDT2, LMBRD1, NXPH3, TXNDC11, CYB5R3, SORBS3, CIC, MRGPRF, CYP39A1, PIP4K2B, JPH4, ZNF862, MAP1LC3A, SRF, FOXF1, FAM193B, TMUB2, SUB1P2, PRX, PATZ1, NTN1, CA11, CD99, WBP1,
YIPF3, VAMP2, MFAP4, VSIG2, BCAS2P1, UPK3A, SPPL2B, RASIP1, CDIPT, P2RX1, RGL2, KANK2, DNAJB2, DCN, CDK9, GNA11, CRYM, CD99L2, AQP3, HLA-B, AXIN2, CACNG4, TM9SF4, PLD2, FZD7,
STAT5B, TCEAL1, RAPGEF1, ZNF395, MYLIP, NEFH, ZNF740, B2M, SRC, MED12, TMEM204, FURIN, ANKS1A, TPCN1, UPF1, ADAMTS10, ADD1, ARAP1, PSAP, NAGLU, TUBGCP6, MAGEH1, FAM107A, SERPING1, PHC1,
CAMSAP3, C1S, PTOV1, GATA5, ISYNA1, TEPSIN, VN1R37P, PICK1, ARHGEF17, TMEM8B, RLN2, IL17RC, ATF6B, CTSF, KLK3, ZBTB47, CDS2, IGFBP4, CUL9, FAIM2, PCMTD2, TLE5, SSH3, HEXD, GAS6

Transcription factor: FOXO4 (forkhead box O4)
